Phenotype: osmotic stress resistance: decreased (lithium chloride)
Species: Saccharomyces cerevisiae S288C
Database: Saccharomyces Genome Database phenotype annotations
Parent terms: is a osmotic stress resistance: decreased

Genes whose perturbation gives this phenotype (2):
- HOG1 (mitogen-activated protein kinase HOG1): null, classical genetics PMID:19220477
- YAF9 (YEATS domain-containing protein YAF9): null, classical genetics PMID:19220477
